Disease: propionic acidemia
Species: Mus musculus
Database: Rat Genome Database disease ontology annotations
Description: An organic acidemia that involes a nonfunctional propionyl CoA carboxylase affecting conversion of amino acids and fats into sugar for energy.
Identifier: DOID:14701
Synonyms: hyperglycinemia with ketoacidosis and leukopenia; ketotic glycinemia; ketotic glycinemias; ketotic hyperglycinemia; ketotic hyperglycinemias; ketotic II glycinemia
Parent terms: is a organic acidemia; is a amino acid metabolic disorder
Evidence codes: IAGP association of genotype and phenotype; ISO sequence orthology

Genes annotated directly (2):
- Pcca (propionyl-Coenzyme A carboxylase, alpha polypeptide): IAGP from MouseDO; ISO from CTD; ISO from OMIM; 1 more
- Pccb (propionyl Coenzyme A carboxylase, beta polypeptide): ISO from CTD; ISO from OMIM; ISO from ClinVar PMID:10447268
